# Talipes transversoplanus

Organism: Homo sapiens
Source: DisGeNET, all sources
Class: Congenital Abnormality

Score 0.1 to 0.3 (30):
BBS1 BMPR1B CAV1 EZH2 GPC4 FGD1 FGFR1 FOS GPC3 PPARG MASP1 PTH1R EED AIP AGPAT2 SUZ12 PHGDH BSCL2 PSAT1 DYM NSD1 LMBR1 CCDC28B TBL1XR1 GPR101
PHF6 NLRP3 B3GLCT CAVIN1 GDF6

UMLS: C4551838
